Gene list: GOCC_LARGE_RIBOSOMAL_SUBUNIT
Species: Mus musculus
Database: MSigDB 2026.2.Mm, GO cellular component
Description: large ribosomal subunit
Exact source: GO:0015934

Members (114):
Gm6133, Rpl39l, Rplp1, Mrpl40, Mrpl35, Mrpl57, Mrpl41, Mrpl43, Rpl32, Mrpl52, Mrpl9, Mrpl24, Rpl23a, Rpl31, Mrpl34, Mrpl27, Rpl3, Rpl18a, Mrpl54, Rpl15, Rpl7l1, Rpl3l, Mrpl17, Mrps18a, Rbm3,
Rpl32-ps1, Rpl12, Mrpl4, Rpl28, Rpl7, Mrpl10, mt-Rnr2, Rpl11, Rpl24, Rplp1rt, Mrpl19, Mrpl21, Rpl21, Mrpl11, Mrpl1, Rpl38, Rpl5, Mrpl45, Rpl35a, Mrpl13, Mrpl30, Rpl27, Gm6525, Mrpl18, Rpl10l,
Gadd45gip1, Mrpl38, Mrpl47, Mrpl28, Mrpl12, Rps12, Mrpl3, Mrpl20, Rpl39, Rpl37, Rpl22, Zcchc17, Mrpl33, Mrpl22, Rpl4, Mrpl36, Rpl10a, Rpl9, Mrpl53, Rpl13, Mrpl2, Rpl29, Rpl18, Mrpl55, Mrpl16,
Rpl17, Rpl41, Rplp2, Rpl30, Mrpl15, Rpl27a, Rpl36a, Mrpl49, Rpl6, Rpl10, Rpl23, Npm1, Mrpl51, Rpl13a, Mrpl58, Rplp0, Mrpl32, Uba52, Mrpl14, Tifab, Mrpl46, Mrpl42, Rpl34, Rpl8, Rpl19,
Mrpl39, Mrpl48, Rpl36, Rpl7a, Rpl27rt, Rpl26, Mrpl23, Rpl14, Mrpl44, Mrps30, Rpl37a, Mrpl37, Mrpl50, Rpl35
